Organism: Rattus norvegicus
Source: Gene Ontology annotations
Aspect: biological process
Evidence codes: IBA biological aspect of ancestor; IEA electronic annotation; ISO sequence orthology; ISS sequence or structural similarity

Genes annotated directly (11):
- Ik (IK cytokine): involved in, ISS; ISO
- Bub3 (BUB3 mitotic checkpoint protein): involved in, ISO
- Spdl1 (spindle apparatus coiled-coil protein 1): involved in, IEA; ISS; IBA; ISO
- Ttk (Ttk protein kinase): acts upstream of or within, ISO
- Aurkb (aurora kinase B): involved in, ISS; IEA; ISO
- Knl1: acts upstream of or within, ISO | involved in, IEA; IBA
- Zwilch: involved in, IBA; IEA; ISO
- Cdk1 (cyclin-dependent kinase 1): involved in, ISS; IEA; ISO
- Zw10: involved in, IEA; ISO
- Champ1 (chromosome alignment maintaining phosphoprotein 1): involved in, ISO
- Mtbp (MDM2 binding protein): acts upstream of or within, ISO

Further genes annotated to more specific terms (2):
- Kntc1
- Rcc2 (regulator of chromosome condensation 2)

GO term: protein localization to kinetochore
Any process in which a protein is transported to, or maintained at, the kinetochore.
Identifier: GO:0034501
Synonyms: protein localisation to kinetochore
Parent terms: is a protein localization to chromosome, centromeric region; is a protein localization to condensed chromosome
Child terms with annotated genes: chromosome passenger complex localization to kinetochore (1); protein localization to kinetochore involved in kinetochore assembly (1)
